Transcription factor: Neurog2 (neurogenin 2)
Species: Mus musculus
Database: DoRothEA, low-confidence levels D and E
Confidence scale: A (highest, curated) to E (lowest, predicted from motifs or co-expression)

Confidence E, positive mode of regulation (325):
2310022A10Rik, 2410004B18Rik, 2510002D24Rik, 4930524B15Rik, Abca1, Abcb9, Abi1, Abi3bp, Acaca, Acad8, Adamtsl1, Adap2, Adgrl3, Akr1d1, Alas2, Alcam, Amer1, Ammecr1, Ankhd1, Ap3d1, Arhgap31, Arid4b, Armcx3, Ascl4, Asnsd1,
Atf7ip, Atg13, Atp1a1, Atp6v0a1, Axin2, Baz2b, BC049352, Bcl7c, Bfar, Bnip3l, Boc, Brap, Brpf3, C8a, Cacna1c, Cald1, Ccdc112, Ccdc150, Ccdc187, Ccdc91, Ccr5, Cd1d1, Cd1d2, Cd84, Cdc14a,
Cdc42bpa, Cdh12, Cdkl3, Cenph, Cep295, Chrnb4, Cldn34a, Cldn34b1, Cldn34b2, Cldn34b3, Cldn34b4, Cldn34c1, Cldn34c2, Cldn34c4, Cldn34d, Clec4g, Clk4, Cnbd2, Col6a5, Coq5, Cpa2, Cpm, Cr2, Crisp4, Csrnp3,
Ctnna2, Ctnnbl1, Cul4b, Cyb561a3, Cyp2d10, Cyp2d11, Cyp2d12, Cyp2d22, Cyp2d26, Cyp2d34, Cyp2d40, Cyp2d9, Cyp4x1, D930020B18Rik, Dab1, Ddx4, Dgat2l6, Dhx37, Dhx38, Dlec1, Dmd, Dym, Efcab6, Eif4enif1, Eif4g3,
Eif5a, Elf2, Elf4, Emsy, Entpd4, Entpd4b, Epb41, Ephx4, Ero1a, Fahd2a, Fam20a, Fam229b, Fancm, Fap, Fgf20, Fhl5, Foxn3, Frem1, Frey1, Frg2f1, Fut1, Gatm, Gdf2, Ghrl, Gjb6,
Gna12, Gng2, Gnrhr, Golgb1, Gon4l, Gramd1a, Gramd2a, Grb14, Gsg1, Gys2, Hira, Hoxa9, Idnk, Ift57, Ikzf4, Il6st, Inip, Iqgap2, Katnbl1, Kdm7a, Kmt2e, Ldlrad4, Lpcat3, Lrrc17, Lrrc74a,
Lrrk1, Lst1, Lurap1l, Map2, Mapt, Marchf11, Maskbp3, Mb, Mbnl1, Mbnl2, Mcm7, Mcmdc2, Mcts1, Mdga2, Med15, Med27, Mei1, Melk, Mia2, Mid1, Mief1, Mindy3, Mmp11, Mon2, Mpdz,
Mucl3, Myh15, Myo18b, Mysm1, Nav2, Nbas, Ncoa4, Ncoa7, Nfatc2ip, Nin, Nlrc4, Nlrc5, Nomo1, Nox4, Nrk, Nrxn3, Nsun6, Nucb2, Numb, Or10h28, Or5j3, Or5m11, Or5m11b, Or5v1, Or5v1b,
Or8h10, Or8h7, Or8h8, Or8h9, Ovch2, Pafah1b1, Paqr7, Pcdhgc3, Pcgf5, Pcnx4, Pcsk2, Pdcd1, Pde11a, Pde4c, Pdpn, Piezo2, Pkp2, Plec, Plekha6, Plp1, Pmfbp1, Pomp, Ppargc1b, Ppfia3, Ppp1r21,
Ppp2cb, Prkacb, Prl, Psd, Psme4, Ptpn20, Ptprj, Ptprk, Radx, Ralgps1, Rbbp5, Rbbp8, Rfx7, Ric1, Rin1, Rnf44, Rptn, Rrn3, Rxrg, Samsn1, Scaper, Scn11a, Scn2a, Scn7a, Septin14,
Serpina1a, Serpina1b, Serpina1c, Serpina1d, Serpina1e, Serpinb7, Sgip1, Sgk2, Sh3kbp1, Shc4, Shisa5, Sirt1, Slc16a2, Slc25a20, Slc26a7, Slc27a1, Slc45a4, Slc6a13, Slc7a8, Snx31, Sorbs2, Spata7, Spint3, Spsb4, St13,
St7, Stam, Stk31, Ston1, Sun3, Svep1, Syne1, Synj1, Sytl2, Tac4, Taf7l, Taf7l2, Tal2, Tbx15, Tceanc, Tcf12, Thpo, Thyn1, Tial1, Tjp2, Tll2, Tmem260, Tmem266, Tmod3, Tmprss2,
Tox2, Tpcn1, Trappc6b, Trim2, Trpc3, Trpm6, Trpm8, Ubac2, Usp32, Usp34, Vdac3, Vrk2, Wdpcp, Wnt4, Ylpm1, Zbtb17, Zdhhc7, Zfp106, Zfp189, Zfp36l1, Zfp750, Zfp78, Zfp961, Zkscan7, Zmiz2
